# Striatum dorsal region

Organism: Mus musculus (genes given as human orthologs)
Source: Harmonizome dataset Allen Brain Atlas Adult Mouse Brain Tissue Gene Expression Profiles
Set type: tissue
Association: gene-tissue associations by differential expression of gene across tissues
Measurement: gene expression by in situ hybridization

High expression (477):
SMAD4, RPS6KA5, SYNDIG1L, P4HA1, PPP1CA, ACVR1C, RASGRP2, ITGA5, ZSWIM6, JCAD, TBC1D8, RASD2, ACVRL1, SLC41A1, TPST1, PPP2R2A, SMPD3, KCNK2, B3GNT2, GPR155, PARD3, ACTN1, GCNT2, ARG2, ADORA2A,
STK26, ABLIM2, BAG5, MBNL2, RIC8B, COCH, PPP1R9A, CYLD, STRN, KCNA4, BCR, SUN2, ELMOD1, ACY1, ST8SIA3, CDHR3, SHB, RARB, CD4, PPP1R1B, SRM, PDPK1, DACH1, GNB5, TACR1,
PMEPA1, DGKI, IVNS1ABP, SPEG, AFF3, ADCY5, PRKAR2B, GSG1L, LZTS3, VRK1, CHMP1B, SPOCK3, GPR6, HPCA, GPRIN3, CBR3, GPR146, SH2D5, TESC, GNAL, INF2, SH3RF2, DRD2, KCNJ2, TSEN34,
KAZN, MME, SOX8, BCL11B, C3orf70, GRIPAP1, RGS20, PCP4, SERPINA9, PDE10A, CDC42EP3, ELAPOR1, DGKB, ARHGEF9, CPNE5, FRMD8, C10orf90, KDM3A, LINGO3, PHACTR1, PDE7B, LDLRAD4, GPR88, AP1S1, RASGEF1B,
ASIC4, CIPC, FAM171A1, RGS2, TMEM88, AKAP1, LPL, CEBPD, TNFRSF8, PPP3CA, SLC35E1, LRRK2, KIAA0232, LPCAT4, RYR1, CHRM4, ARL4D, RPS6KA4, FHIP2B, DRD1, CACNG4, CDK19, ZNF180, PPP1R16B, SCN4B,
MLLT10, ATP5MF-PTCD1, NAA40, TRAIP, RGS9, CNST, OR11L1, DLX6, HTR1B, CAP1, CACNB1, OSBPL8, INSYN1, GNG7, SLC25A27, THSD7A, TOMM70, GPR158, RGS7BP, PTPN5, FBXL16, TEX47, DDOST, CACNA2D3, TMEM263,
IPPK, TENT2, PLS1, ATP2B1, SORBS1, CLIP4, MARK2, FOXO1, KCNIP2, RNF103, RAD18, RBFOX1, MN1, MYH10, OGA, NGEF, MICU1, SPATA2L, MCHR1, HMBS, DLG4, MYT1L, SORCS2, FCHO1, REM2,
CD47, SUMO3, GRID1, GPC2, CCNG2, RHOBTB2, NETO1, RPS6KA3, CHTF8, TTLL11, SLC2A13, ANK3, CRYBG3, TDRP, PPP6R1, SCMH1, H1-2, CNOT7, SPRED1, FAM110B, RCE1, PLCL2, POU3F4, GPD1, PHYHIP,
SYT14, SLK, GTF3C1, DLGAP3, KLF9, CCDC12, RASGEF1A, AREL1, ASH1L, SPRY2, SLC35F3, CYB5A, DZIP1L, ACTL6B, TAF1A, CA12, MYO1B, ID4, OTOP1, USP28, PPP1R7, ZNHIT2, GLCCI1, GABRD, CUZD1,
CCND2, SLC35D3, WDR4, EGR4, CTNNA1, TRIM35, C11orf87, DOLPP1, PRKCB, DGKH, MEIS2, TCTN3, DOCK4, PTTG1IP, AMZ1, SYNPO, NUP93, SYTL5, DHX32, CA11, GPR83, KCNS2, LAMC1, NECAB2, PIGW,
SERPINE2, YPEL2, TREM2, OTULINL, KREMEN1, KLHL2, SRSF7, CHST11, SCUBE3, PRADC1, TMOD1, ITGA9, FAM111A, ORMDL2, EML5, LTV1, TIAM2, PDZD8, TRERF1, WDR17, OR8I2, CLRN1, PENK, GAS2L3, PLXNA2,
CLVS1, KPTN, CACNB2, GALNT6, CSNK1G1, ATF6, PEX16, ANKS1B, PIK3C2B, SOWAHA, ABI2, ZAN, GAMT, ROBO2, PLPPR4, NRG2, PJA2, ZNRF1, CNR1, GUCY1A1, NDFIP2, PPP1R2, SMARCD3, ZNF385B, ZBTB17,
TTYH1, MRTFB, TCP11X2, ACTG2, SPTBN1, TLE1, GTF2A1, PHC1, KIF11, NPAS2, UPK3B, AFG1L, CALN1, ZDHHC14, FLRT3, SLC35F4, SYT12, XRN2, ARPP21, METTL9, SERTAD4, ARPC2, LRRC10B, TLNRD1, PPP4R4,
ZNF280C, ARHGAP23, CACNA1H, CORO1B, CHST15, MAN2B1, EFS, NETO2, BAIAP2, MAN1A1, ECE1, MSL1, MBD2, MAPK1, SEMA5B, SAMD12, TLE4, OR5J2, DPY19L3, SMG5, ARPP19, GMEB1, CLSPN, CEP63, AP1AR,
KCTD11, PLEKHA5, ASPHD2, FAR1, DHRS9, MCTP1, CDC14B, FBXL3, ARL5C, REC114, MLF2, TET1, MAPK8IP1, MED13, SMIM14, CAMK2B, NEXN, PDYN, ATP2B2, PRKCE, GRINA, MRPS33, CCDC187, DGAT2, KCNT1,
DENND4C, SELENOW, ARF3, UNC79, PRKCI, R3HDM4, LRRTM3, CHMP3, GRIK5, NFS1, RTKN, SMARCC1, SLC10A2, ATG16L1, METTL13, HEXB, LRP6, TRIM59, OPN1SW, KCNMB3, SLC30A7, SLC4A4, TAC1, TRMT61A, SERINC4,
STK32C, MAN2A1, IL1RAPL2, SCRN1, LRRC7, SPATS1, ZNF76, PPP3R1, HNRNPM, NCKAP1, GATA3, SF3B5, PLD3, TMED7, RC3H1, LZTS1, GNB4, TANC2, BIRC7, PTPMT1, RRAGD, TNFAIP6, CCNA2, PLD4, PDE3A,
FOXO3, OSBP, TMBIM4, NTSR2, H2BC17, CWC22, MLLT6, ADD1, CYP4A11, RGS4, PCDHGA10, SMARCA1, CTCF, HRAS, RUNDC1, CNNM4, RAPGEF2, ERC2, S100PBP, SMARCD1, CHST1, RNASEL, TLK1, STXBP3, PCMTD1,
ME2, BCCIP, CKM, SKP2, MTCL1, RAB3D, ZNF236, KCNJ4, ARHGAP19, GPANK1, CPLX3, WNT2, RRM2, CYP46A1, KCNQ5, CCM2, ALCAM, AKT2, THBS4, PLCB1, MBD3, MOCOS, QRICH1, FAT3, GBA2,
DLGAP2, E2F7

Low expression (360):
VWDE, SLC2A4, HHAT, RELB, BTBD3, ALDH9A1, IL1R2, ABCC6, ADCY8, GBA1, TMEM145, ADCYAP1, AQP9, ORC5, SYP, B3GALT4, TRMT11, NSUN4, FAIM2, HECTD2, DPT, OLFM1, CSDC2, MAP3K20, ATP13A2,
PAX9, EDDM3B, STMN2, LYZL4, ZNF263, EMC6, PPEF2, PODXL2, ARID5B, CEP41, SASS6, NUFIP1, EPS8L3, KLHDC2, MRPL32, PGAP4, MOGAT2, HCK, FTCD, SIGLEC9, KCNE3, SLC9B2, KIF12, STRIP1, HAL,
MTHFD1L, COL9A1, BEX3, MARCHF1, SYT13, UGT2B28, WDR25, SLC38A4, BIN1, DPAGT1, B3GNT5, HERC3, MCM9, NECTIN1, IL17RC, DCTD, KLHL34, KATNBL1, TANC1, LASP1, ARHGEF1, KNDC1, USP8, TADA2A, DTX1,
PPP2R2B, PEA15, FOXI1, RERE, TMED4, UNC119, GJB5, CLN3, MYC, DISP2, OPTN, PRRX2, STXBP1, EPHB3, CAMK2D, TUBD1, SGCD, ACRV1, MAST2, SLC4A8, SCAMP4, GALNT1, SLC13A2, CLYBL, SELL,
LETMD1, VAV1, MYB, P3H1, SPARCL1, SULT1C3, SLC22A12, STK4, B3GNT8, TCEA3, HERPUD1, SLCO1B3, MAST1, LSAMP, TTC4, CCDC136, GRIK1, HSD3B1, NAA80, NUTF2, CHPT1, PLA2G12A, TNFRSF11B, NTNG1, PPM1G,
ATM, P2RY10, DNAJC6, GDAP1L1, STMN3, ZBTB41, PNOC, LYRM1, TAF1D, LHX5, PITPNM1, GRM2, FGD6, ATOSB, STAT3, MUSTN1, MORF4L1, PLG, TMEM59L, FGF19, GLI3, ORAI1, GNAT2, RPN1, SULT6B1,
CCNE2, VWA5B2, SLC6A14, YPEL4, ZBTB40, SAMD11, ZNF24, WDR77, CCDC182, UTP3, ATP5IF1, SGCG, BIK, ZCRB1, SPECC1, BARX2, SLC34A1, GYS1, ATP6V1A, APOC4, PRMT7, MTNAP1, CASP9, DKK1, CMTM4,
PAK1, FCRLA, PTH, NDRG3, BET1, BCL6, COPE, ANKRD13D, PJVK, SFN, TNRC6A, PRKAR2A, SYTL3, RPS7, UPP2, APMAP, COLEC11, KLK3, SLC38A7, SLC27A4, EXOSC1, SYT4, MFSD6, PANX3, FAU,
HAPSTR1, IFT81, SLBP, KDF1, SLC13A3, TFPI2, NICN1, GALM, NCAPH2, LRRC61, KCNIP1, TNFRSF21, TAGLN3, MCCC1, NTF4, B4GALT5, IFT122, GMDS, NAP1L5, WNT4, PRSS45P, KIF1A, LAS1L, CFAP418, NPDC1,
TRIM25, CD200, MAGED2, NIF3L1, TTLL12, CGRRF1, ARHGAP12, TFRC, RAN, REPS1, GALNT7, TMED6, WNT7A, FOXD3, CYB5D1, DYNC1I1, AMPH, FBXO17, ALDOB, SMIM3, GPR87, SZT2, PCBD2, BEND6, CETN3,
LMOD2, STIP1, GABBR2, KAT5, TLCD3B, RWDD2A, SUSD4, KIAA0513, BCL2A1, GJB6, TSPAN6, SEZ6L, SEPTIN3, SNAP91, E4F1, CBLN4, HLA-DQA1, SPZ1, IGSF3, ARRB2, AGPAT3, HEATR5A, PRKG2, TBC1D25, ADPRH,
FOLR2, CCL22, SLC44A4, CLCC1, YWHAH, CAMSAP3, KCNE4, SMTN, PRKAR1A, TSHB, TRIM3, RASGRF1, VPS50, CEPT1, RPUSD4, PRXL2B, LAIR1, FAM89B, HMGCS2, TBCB, BTD, PLCH1, RNASEH2A, MAP6, SLC35B2,
CTIF, VAMP1, ABCC8, KRT36, WDFY3, C1orf52, FLNB, NDUFA12, TCEA2, RPS26, LPAR5, MMP9, CALR3, CRLF2, RCN2, PLCXD2, RESP18, CEP170B, CD200R1, NDUFB4, SPRR1A, ANKRD1, CISD2, SMC1B, TAT,
HAX1, UBE2N, DPYSL2, TNFRSF12A, TARS1, NUDCD2, GLDN, KCNC2, RWDD2B, ENSA, APOA2, SLC20A1, CHP1, ERAS, RAB3IL1, MSTO1, SLC17A6, CCT4, VPS35L, NOXRED1, IMPA2, CSRP3, PCBP4, TESPA1, TSPAN4,
GLUD1, LRCOL1, CMAS, LCT, FUNDC1, LSM2, NUDT4, C2orf42, ETV6, PGBDF
